Organism: Rattus norvegicus
Source: Gene Ontology annotations
Aspect: biological process
Evidence codes: IDA direct assay

Genes annotated directly (1):
- Slc22a4 (solute carrier family 22 member 4): involved in, IDA PMID:18670092

Further genes annotated to more specific terms (13):
Ctns, Mfsd12, Nfe2l1, Slc1a1, Slc1a2, Slc1a4, Slc3a1, Slc3a2, Slc43a2, Slc7a11, Slc7a13, Slc7a5, Slc7a9

GO term: sulfur amino acid transport
The directed movement of amino acids containing sulfur (cystine, methionine and their derivatives) into, out of or within a cell, or between cells, by means of some agent such as a transporter or pore.
Identifier: GO:0000101
Synonyms: sulphur amino acid transport
Parent terms: is a carboxylic acid transport; is a nitrogen compound transport; is a sulfur compound transport
Child terms with annotated genes: L-cystine transport (6); methionine transport (3); L-cysteine transport (5)
